# umbilical vein smooth muscle

Organism: Homo sapiens
Source: Harmonizome dataset TISSUES Text-mining Tissue Protein Expression Evidence Scores
Set type: tissue
Association: protein-tissue associations from automated text-mining of biomedical literature
Measurement: association by text-mining

Genes (25):
- BMPR1B (bone morphogenetic protein receptor type 1B)
- RAMP1 (receptor activity modifying protein 1)
- SMAD5 (SMAD family member 5)
- CALCRL (calcitonin receptor like receptor)
- ID3 (inhibitor of DNA binding 3)
- BMPR1A (bone morphogenetic protein receptor type 1A)
- EDN1 (endothelin 1)
- BMPR2 (bone morphogenetic protein receptor type 2)
- GCH1 (GTP cyclohydrolase 1)
- CTSA (cathepsin A)
- ID1 (inhibitor of DNA binding 1)
- GDF5 (growth differentiation factor 5)
- PDGFRB (platelet derived growth factor receptor beta)
- MCM8 (minichromosome maintenance 8 homologous recombination repair factor)
- EDN3 (endothelin 3)
- CMA1 (chymase 1)
- CAST (calpastatin)
- CXCR4 (C-X-C motif chemokine receptor 4)
- F3 (coagulation factor III, tissue factor)
- CCN2 (cellular communication network factor 2)
- SMAD2 (SMAD family member 2)
- EDNRA (endothelin receptor type A)
- CDK2 (cyclin dependent kinase 2)
- ESR2 (estrogen receptor 2)
- GGT1 (gamma-glutamyltransferase 1)
